Set: Muckle-Wells Syndrome
Species: Homo sapiens
Database: Harmonizome dataset DisGeNET Gene-Disease Associations
Link: https://www.disgenet.org/browser/0/1/0/C0268390
Set type: disease
Association: gene-disease associations curated from genetic association studies
Measurement: genetic association by data aggregation from genome-wide association and other genetic association studies

Genes (34):
- ADA2 (adenosine deaminase 2)
- AHSA1 (activator of HSP90 ATPase activity 1)
- AIMP2 (aminoacyl tRNA synthetase complex interacting multifunctional protein 2)
- ATN1 (atrophin 1)
- BTK (Bruton tyrosine kinase)
- CASP1 (caspase 1)
- CRK (CRK proto-oncogene, adaptor protein)
- CRP (C-reactive protein)
- EBI3 (Epstein-Barr virus induced 3)
- GEMIN2 (gem nuclear organelle associated protein 2)
- GRAP2 (GRB2 related adaptor protein 2)
- IL18 (interleukin 18)
- IL18R1 (interleukin 18 receptor 1)
- IL1A (interleukin 1 alpha)
- IL1B (interleukin 1 beta)
- IL1RN (interleukin 1 receptor antagonist)
- MAPK1 (mitogen-activated protein kinase 1)
- MAPK14 (mitogen-activated protein kinase 14)
- MEFV (MEFV innate immunity regulator, pyrin)
- MME (membrane metalloendopeptidase)
- NHERF2 (NHERF family PDZ scaffold protein 2)
- NLRC4 (NLR family CARD domain containing 4)
- NLRP12 (NLR family pyrin domain containing 12)
- NLRP3 (NLR family pyrin domain containing 3)
- NOD2 (nucleotide binding oligomerization domain containing 2)
- NT5E (5'-nucleotidase ecto)
- PLCG2 (phospholipase C gamma 2)
- POLDIP2 (DNA polymerase delta interacting protein 2)
- RET (ret proto-oncogene)
- RNF19A (ring finger protein 19A, RBR E3 ubiquitin protein ligase)
- SCAF11 (SR-related CTD associated factor 11)
- TNF (tumor necrosis factor)
- TNFRSF1A (TNF receptor superfamily member 1A)
- ZEB2 (zinc finger E-box binding homeobox 2)
